Organism: Homo sapiens
Source: Harmonizome dataset HMDB Metabolites of Enzymes
Set type: metabolite
Association: protein-metabolite associations by manual literature curation
Measurement: association by literature curation

Genes (34):
CETP PLB1 PNLIPRP1 SLC27A1 MTTP CES1 MOGAT2 LIPE MOGAT1 CEL PNLIPRP2 PNLIP CPT1A CPT2 APOB MOGAT3 APOA4 CD36 P4HB LIPF APOC3 LIPC DGAT1 LPL PNPLA3
PNPLA4 CPT1B DGAT2 LIPG APOE APOA1 LIPA APOA5 MGLL

Set: TG(22:4(7Z,10Z,13Z,16Z)/22:5(7Z,10Z,13Z,16Z,19Z)/22:4(7Z,10Z,13Z,16Z))
Link: http://www.hmdb.ca/metabolites/HMDB54883
